endodeoxyribonuclease activity (GO:0004520)
Caenorhabditis elegans, WormEnrichr library GO Molecular Function GeneRIF

Set type: genes linked to the term through PubMed papers that mention both

Genes (9):
lem-3, nth-1, slx-1, pmk-1, nuc-1, cps-6, crn-4, apn-1, exo-3
